Organism: Homo sapiens
Source: Harmonizome dataset HMDB Metabolites of Enzymes
Set type: metabolite
Association: protein-metabolite associations by manual literature curation
Measurement: association by literature curation

Genes (34):
PNLIPRP1, APOA5, MGLL, CEL, APOA1, MOGAT1, APOB, MTTP, CES1, APOE, CETP, MOGAT2, LIPE, PLB1, LIPG, PNLIP, APOC3, LIPC, MOGAT3, DGAT2, CPT2, LIPF, PNPLA3, LIPA, APOA4,
CD36, SLC27A1, PNLIPRP2, P4HB, DGAT1, LPL, CPT1B, CPT1A, PNPLA4

Set: TG(20:2n6/20:2n6/o-18:0)
Link: http://www.hmdb.ca/metabolites/HMDB53497
